Set: TG(18:4(6Z,9Z,12Z,15Z)/20:0/22:6(4Z,7Z,10Z,13Z,16Z,19Z))
Species: Homo sapiens
Database: Harmonizome dataset HMDB Metabolites of Enzymes
Link: http://www.hmdb.ca/metabolites/HMDB55385
Set type: metabolite
Association: protein-metabolite associations by manual literature curation
Measurement: association by literature curation

Genes (34):
APOA1, APOA4, APOA5, APOB, APOC3, APOE, CD36, CEL, CES1, CETP, CPT1A, CPT1B, CPT2, DGAT1, DGAT2, LIPA, LIPC, LIPE, LIPF, LIPG, LPL, MGLL, MOGAT1, MOGAT2, MOGAT3,
MTTP, P4HB, PLB1, PNLIP, PNLIPRP1, PNLIPRP2, PNPLA3, PNPLA4, SLC27A1
